Cancer cell, Blood, Non-small Cell Lung Cancer (circulating)
Homo sapiens, CellMarker 2.0

Cell Ontology: CL:0001064
Papers: Tumor-selective replication herpes simplex virus-based technology significantly improves clinical detection and prognostication of viable circulating tumor cells. Oncotarget 2016 (PMID 27206795)
Tissue: Blood
Condition: Non-small Cell Lung Cancer (circulating)

Marker genes (1):
- CK18: experiment (PMID 27206795)
